developmental and epileptic encephalopathy 70
Caenorhabditis elegans, Alliance of Genome Resources disease annotations

A developmental and epileptic encephalopathy characterized by onset in the first months of life of of epileptic spasms or seizures, hypsarrhythmia on EEG, severely delayed psychomotor development with impaired or absent walking and language skills, and moderate to severe intellectual impairment that has material basis in heterozygous mutation in the PHACTR1 gene on chromosome 6p24.1.

Identifier: DOID:0112206
Synonyms: DEE70; early infantile epileptic encephalopathy 70; EIEE70; PHACTR1-related condition
Parent terms: is a early infantile epileptic encephalopathy; is a autosomal dominant disease; is a developmental and epileptic encephalopathy
Evidence codes: IEA electronic annotation

Associated genes (1):
- phac-1 (Phosphatase and actin regulator 2): implicated via orthology, IEA based on PHACTR1 (Hsa)
